GOCC_PHAGOLYSOSOME
Homo sapiens, MSigDB 2026.2.Hs, GO cellular component

phagolysosome

Exact source: GO:0032010

Members (7):
ADAM8, LAMP1, MPEG1, NCF1, NCF2, NCF4, PLA2G5
